Organism: Homo sapiens
Source: GeneSigDB
Tissue: Prostate
Study organism: Human
Platform: affy_U133A
Source paper: PMID 16203770, Table41

Genes (58):
AGGF1, ANGEL1, ASPN, BAIAP2, CD84, CDH11, COL15A1, COL5A2, COPS6, DESI2, ECM2, EIF3B, EIF4E2, FN1, FNDC3A, GADD45B, GADD45G, GNE, HNRNPA0, HNRNPH3, ICAM3, IL6, JAK1, JUNB, JUND,
KLK2, KLK3, LAMA4, LAMB1, LTBP2, LUC7L3, MCL1, MRPL20, MRPL57, NMT2, NOL8, PECAM1, PTMA, RPL34, RPL35A, RPL36, RPS14, RPS16, RPS18, RPS21, RPS29, SDC2, SF3B1, SNORA69, SPARC,
SRSF11, SRSF7, ST3GAL6, STAT5B, THBS1, UBE3A, VCAN, VWF

Signature: Prostate_Best05_62genes
Table 4. Overrepresented ontologies of genes differentially expressed in AIPC Abbreviations: RC  ribonucleoprotein complex; PB  protein biosynthesis; MB  macromolecule biosynthesis; R  ribosome; SCR  structural constituent of ribosome; CAMA  cell adhesion molecule activity.
